# Ischaemic heart disease wide definition I9 IHD

Organism: Homo sapiens
Source: Enrichr library UK Biobank GWAS v1
Set type: genes mapped to variants associated with a trait
Resource: https://www.ukbiobank.ac.uk/tag/gwas/

Genes (37):
- LPL (lipoprotein lipase)
- LPA (lipoprotein(a))
- ICA1L (islet cell autoantigen 1 like)
- ATXN2 (ataxin 2)
- TRIB1 (tribbles pseudokinase 1)
- ADAMTS7 (ADAM metallopeptidase with thrombospondin type 1 motif 7)
- TMEM106B (transmembrane protein 106B)
- APOE (apolipoprotein E)
- MIA3 (MIA SH3 domain ER export factor 3)
- IGF2R (insulin like growth factor 2 receptor)
- EDNRA (endothelin receptor type A)
- CDKN2B (cyclin dependent kinase inhibitor 2B)
- TCF21 (transcription factor 21)
- PHACTR1 (phosphatase and actin regulator 1)
- MRPS6 (mitochondrial ribosomal protein S6)
- CDH13 (cadherin 13)
- ZNF652 (zinc finger protein 652)
- ABI2 (abl interactor 2)
- FURIN (furin, paired basic amino acid cleaving enzyme)
- MRAS (muscle RAS oncogene homolog)
- PCSK9 (proprotein convertase subtilisin/kexin type 9)
- SPANXN3 (SPANX family member N3)
- COL4A2 (collagen type IV alpha 2 chain)
- FGD6 (FYVE, RhoGEF and PH domain containing 6)
- FHL1 (four and a half LIM domains 1)
- LDLR (low density lipoprotein receptor)
- TTC32 (tetratricopeptide repeat domain 32)
- AGPAT4 (1-acylglycerol-3-phosphate O-acyltransferase 4)
- MAT2A (methionine adenosyltransferase 2A)
- PDGFD (platelet derived growth factor D)
- HDAC9 (histone deacetylase 9)
- COL4A1 (collagen type IV alpha 1 chain)
- NBEAL1 (neurobeachin like 1)
- CELSR2 (cadherin EGF LAG seven-pass G-type receptor 2)
- UNC5C (unc-5 netrin receptor C)
- TENT5A (terminal nucleotidyltransferase 5A)
- PLPP3 (phospholipid phosphatase 3)
